Organism: Homo sapiens
Source: Gene Ontology annotations
Aspect: molecular function
Evidence codes: IBA biological aspect of ancestor; IDA direct assay; IEA electronic annotation; IPI physical interaction; ISS sequence or structural similarity; TAS traceable author statement

Genes annotated directly (20):
- PABPN1 (poly(A) binding protein nuclear 1): enables, ISS; IEA
- RRN3: enables, IEA
- PHRF1 (PHD and ring finger domains 1): enables, ISS
- BIN1 (bridging integrator 1): enables, IPI with UniProtKB:P27958-PRO_0000037576 PMID:16530520; IPI with UniProtKB:Q9WMX2-PRO_0000037551 PMID:16530520
- BRCA1 (BRCA1 DNA repair associated): enables, IDA PMID:9662397
- PKN2 (protein kinase N2): enables, IPI with UniProtKB:O92972-PRO_0000278753 PMID:15364941
- YTHDC2 (YTH N6-methyladenosine RNA binding protein C2): enables, IPI with UniProtKB:P27958-PRO_0000037577 PMID:21559518; IEA
- TAF10 (TATA-box binding protein associated factor 10): enables, IDA PMID:15099517
- DHX57 (DExH-box helicase 57): enables, IEA
- PPIB (peptidylprolyl isomerase B): enables, IPI with UniProtKB:Q9WMX2-PRO_0000037552 PMID:15989969
- STOM (stomatin): enables, IPI with UniProtKB:Q9WMX2-PRO_0000037552 (occurs in membrane) PMID:25262680
- DHX9 (DExH-box helicase 9): enables, IDA PMID:9323138; IEA
- TCERG1L (transcription elongation regulator 1 like): enables, IEA; IBA
- CCNT1 (cyclin T1): enables, IPI with POLR2A PMID:15563843; IEA
- ZFP36 (ZFP36 zinc finger CCCH-type): enables, ISS; IEA
- TCERG1 (transcription elongation regulator 1): enables, TAS PMID:20215116; IEA; IBA
- CCNT2 (cyclin T2): enables, IPI with POLR2A PMID:15563843; IEA
- ANP32B (acidic nuclear phosphoprotein 32 family member B): enables, IDA PMID:9285060
- NEDD4 (NEDD4 E3 ubiquitin protein ligase): enables, IPI with POLR2A PMID:17996703
- ERCC6 (ERCC excision repair 6, chromatin remodeling factor): enables, IDA PMID:26218421

Further genes annotated to more specific terms (63):
- GTF2A1 (general transcription factor IIA subunit 1)
- WAC (WW domain containing adaptor with coiled-coil)
- PAF1
- CDC73 (cell division cycle 73)
- WDR43 (WD repeat domain 43)
- RPRD1B (regulation of nuclear pre-mRNA domain containing 1B)
- FBL (fibrillarin rRNA 2'-O-methyltransferase)
- POLR2M
- RPRD2 (regulation of nuclear pre-mRNA domain containing 2)
- CTR9
- ZNHIT6 (zinc finger HIT-type containing 6)
- WHR1 (winged helix repair factor 1)
- DRAP1 (DR1 associated protein 1)
- RUVBL2 (RuvB like AAA ATPase 2)
- SCAF8 (SR-related CTD associated factor 8)
- GTF2B (general transcription factor IIB)
- TP53 (tumor protein p53)
- CCAR2 (cell cycle and apoptosis regulator 2)
- ESR1 (estrogen receptor 1)
- AGO2 (argonaute RISC catalytic component 2)
- GTF2F1 (general transcription factor IIF subunit 1)
- ELP2 (elongator acetyltransferase complex subunit 2)
- SCAF4 (SR-related CTD associated factor 4)
- ERCC1 (ERCC excision repair 1, endonuclease non-catalytic subunit)
- NOP58 (NOP58 ribonucleoprotein)
- CTDP1 (CTD phosphatase 1)
- RECQL5 (RecQ like helicase 5)
- SMYD3 (SET and MYND domain containing 3)
- RUVBL1 (RuvB like AAA ATPase 1)
- ELOF1 (elongation factor 1)
- ERBB2 (erb-b2 receptor tyrosine kinase 2)
- ZNF326 (zinc finger protein 326)
- TAF7 (TATA-box binding protein associated factor 7)
- AR (androgen receptor)
- GTF2E2 (general transcription factor IIE subunit 2)
- SMYD2 (SET and MYND domain containing 2)
- RTRAF (RNA transcription, translation and transport factor)
- AGO1 (argonaute RISC component 1)
- AHR (aryl hydrocarbon receptor)
- SCAF1 (SR-related CTD associated factor 1)
- FOXF2 (forkhead box F2)
- HNRNPU (heterogeneous nuclear ribonucleoprotein U)
- ERCC4 (ERCC excision repair 4, endonuclease catalytic subunit)
- TCF4 (transcription factor 4)
- UVSSA (UV stimulated scaffold protein A)
- MAF1
- TAF1 (TATA-box binding protein associated factor 1)
- PCIF1 (phosphorylated CTD interacting factor 1)
- SUPT4H1 (SPT4 homolog, DSIF elongation factor subunit)
- PCF11 (PCF11 cleavage and polyadenylation factor subunit)
- NCOA3 (nuclear receptor coactivator 3)
- EDF1 (endothelial differentiation related factor 1)
- ERCC5 (ERCC excision repair 5, endonuclease)
- SPTY2D1 (SPT2 chromatin protein domain containing 1)
- RPAP2
- GPN1 (GPN-loop GTPase 1)
- TBP (TATA-box binding protein)
- LEO1
- BRD4 (bromodomain containing 4)
- RPRD1A (regulation of nuclear pre-mRNA domain containing 1A)
- GTF2A2 (general transcription factor IIA subunit 2)
- ESRRB (estrogen related receptor beta)
- URI1 (URI1 prefoldin like chaperone)

GO term: RNA polymerase binding
Binding to an RNA polymerase molecule or complex.
Identifier: GO:0070063
Parent terms: is a enzyme binding
Child terms with annotated genes: RNA polymerase core enzyme binding (64)
